Organism: Homo sapiens
Source: Enrichr library BioPlex 2017
Set type: proteins that physically interact with the named protein or belong to its complex
Resource: http://bioplex.hms.harvard.edu/

Genes (27):
RTBDN, RNF123, RSAD2, CCL5, POPDC1, GANAB, REG4, AMBN, LCMT2, PRSS45P, MAP3K6, RDH11, INSL3, MAB21L1, A1BG, ELAC2, AKIRIN2, BCAP31, HYAL1, PNPLA1, CHIA, UBB, USP48, RPS27A, INSL6,
RNASE3, ARHGEF16

Set: UBAC1
